Ullrich congenital muscular dystrophy
Mus musculus, Rat Genome Database disease ontology annotations

A congenital muscular dystrophy that is characterized by congenital weakness, hypotonia, proximal joint contractures, marked hyperlaxity of the distal joints, with a loss of ambulation (if achieved) and uniform respiratory insufficiency during childhood that has material basis in mutations in COL6A1, COL6A2 and COL6A3 genes.

Identifier: DOID:0050558
Synonyms: late onset scleroatonic familial myopathy; muscular dystrophy, Ullrich type; scleroatonic muscular dystrophy; UCMD; Ullrich disease; Ullrich scleroatonic muscular dystrophy
Parent terms: is a autosomal dominant disease; is a autosomal recessive disease; is a Sclerosis; is a Collagen VI-related Myopathy
Child terms with annotated genes: Ullrich congenital muscular dystrophy 1B (1); Ullrich congenital muscular dystrophy 1C (1); Ullrich congenital muscular dystrophy 1A (3); Ullrich congenital muscular dystrophy 2 (1)
Evidence codes: IAGP association of genotype and phenotype; ISO sequence orthology

Genes annotated directly (3):
- Col12a1 (collagen, type XII, alpha 1): ISO from CTD; ISO from ClinVar PMID:25741868
- Col6a1 (collagen, type VI, alpha 1): IAGP from MouseDO; ISO from CTD
- Col6a3 (collagen, type VI, alpha 3): IAGP from MouseDO; ISO from ClinVar

Further genes annotated to more specific terms (1):
- Col6a2 (collagen, type VI, alpha 2)
